Organism: Xenopus tropicalis
Source: Gene Ontology annotations
Aspect: molecular function
Evidence codes: IEA electronic annotation

Genes annotated directly: enables, IEA (7):
fxyd1, fxyd2, fxyd3, fxyd6, fxyd7, LOC100488380, LOC100488580

Further genes annotated to more specific terms (69):
kcng3 gem wnk4 cabp2 scn1b stac rem2 cacng1 LOC100494007 kcnv1 fgf14 stim2 kcne1 rem1 wnk3 rangrf bsnd slc30a1 kcnmb2 scn4b dpp10 kcng1 wnk1 kcnmb3 akap9
stac2 kcnip2 kcnip4 fgf13 stimate LOC100496654 kcnmb1 kcng4 kcnv2 kcnab1 snta1 cabp4 kcns1 rrad kcnab3 amigo1 LOC101730999 fgf11 kcns2 cacng6 kcnb1 LOC101730384 cabp1 kcnf1 nedd4l
mcub stim1 kcnb2 kcns3 scn3b kcnmb4 kcng2 stoml4 dpp6 stoml1 scn2b fgf12 kcnip3 wnk2 stoml3 lrrc52 kcnip1 stom kcnab2

GO term: ion channel regulator activity
Modulates the activity of a channel via direct interaction with it. A channel catalyzes energy-independent facilitated diffusion, mediated by passage of a solute through a transmembrane aqueous pore or channel.
Identifier: GO:0099106
Parent terms: is a channel regulator activity
Child terms with annotated genes: calcium channel regulator activity (18); ion channel inhibitor activity (14); potassium channel regulator activity (34); sodium channel regulator activity (14); chloride channel regulator activity (1)
